Organism: Homo sapiens
Source: Enrichr library MAGNET 2023
Set type: genes differentially expressed in disease samples or models against controls
Resource: https://magnet-winterlab.herokuapp.com/

Genes (1704):
ATP5MC2, PADI2, RPN1, CAPNS1, MAN2B2, SPC25, ARSK, MPC2, CCT2, ELOVL2, IL12A, VWA8, SCP2, UAP1L1, SSR1, CETN3, RPL35, ALDH2, ATP5ME, BRMS1, OSTC, CAMK2D, AP1B1, BPHL, NME2,
PRDM8, PI4KB, OSTM1, NIPA2, GLIPR1, PSMD2, CEP104, RPL39, POLR2B, CDK2, THOC3, TBC1D5, CALM3, TPT1, CDC37, RBBP4, C1QBP, SYPL1, PPIG, TRNAU1AP, ATAD5, CTSA, SEL1L, B2M, SEC13,
STIM1, TMSB4X, VWA5A, PPIB, PTMS, ABCA3, PIN1, TAF10, CCDC90B, ANAPC2, FAM124A, ALDH3B1, TOMM7, FIBP, SCAP, MGRN1, CDC45, TMEM151B, GOLM1, NFU1, DNAJC2, PSMD6, FN3KRP, SNX12, MTFR1,
RPL11, TEX264, PTCD1, NUDT19, UCKL1, PLD4, APH1A, LSM6, PSMC3, PFAS, AKR1A1, PLD3, BIRC5, LY86, UPF3B, MBNL1, API5, SERF2, ATP1A1, HFE, LGALS3, MUC2, ACTR1A, TRIAP1, RAD51,
CPPED1, TSPAN4, FBXL7, SLC27A1, SLC37A2, GPR108, SMC2, EIF3K, AP1G2, SDC3, DOCK8, TOMM40, PRKCSH, CD68, SLC13A4, SEC11A, TYROBP, NOL7, RPS27L, LAMTOR2, KLRC2, EXOC4, SNRNP200, VKORC1L1, COX6A1,
NDUFS8, TRIM37, PPIA, RETSAT, MRPS22, BABAM1, NDUFA6, TMEM141, PTP4A2, AHCYL1, EMC7, DNM1L, RASD2, STX7, BRD7, GALNT7, RGS10, PRDX4, MPND, STT3A, GDAP1L1, ATL3, TMEM205, RFC2, ALDH16A1,
BCKDK, MTHFD1, GDPD1, CUL2, ADH5, MCOLN3, CYB5B, USP14, EEF1A1, RNF130, GNG12, TESK1, FUNDC1, NAA15, CYC1, CDK18, CD93, KCNIP3, EMC3, MAN1C1, NAGPA, SPDL1, RPL18A, PCTP, CUX1,
TMED7, CENPI, SKIC2, TMEM65, ITM2C, ATG5, ANAPC5, SLC35D2, TEN1, EIF3H, FDFT1, HMOX2, ZC3H13, TGFBR1, GIPC1, CDIPT, PRC1, SNX15, PSMC5, EHMT2, FUCA2, NRCAM, SEC11C, ASB8, PRKACA,
MYO1E, DNAJC15, GNAS, PRKACB, UBXN1, NRAS, PSMD9, RSU1, FIG4, CTSH, MYSM1, CYBA, AP2S1, KIFAP3, VPS29, TTK, HPRT1, PDCD10, ASPH, SGSH, RPL7, CROT, LETM1, RPL19, HADHA,
AURKAIP1, STMN1, IQCE, SMARCC1, ETAA1, APOC2, TIMP2, ACTR10, OTUB1, ANAPC4, CFDP1, ARL6IP1, UHRF1, PGM2L1, IGF1, DAPK1, AURKB, ARL5A, PMPCA, NDUFA9, GALNS, PIN4, PCDHB14, APMAP, UBE2A,
NDUFS6, TXNDC17, KCNAB2, KRTCAP2, TPX2, IDE, TMEM168, AKR1B10, NDUFC1, IGBP1, ERAP1, MRPL42, S100A1, DNAJB11, GCC2, INPP5B, KNSTRN, RPL17, PPP1R16A, SLC41A3, ACTN4, GAA, MAN2C1, NUCKS1, GALNT1,
CNPY2, E2F8, TIMM13, NACA, PTRHD1, QDPR, DZIP3, OXR1, CCS, PUS10, POLA1, ADAM9, TSG101, BLMH, ERH, SNRPG, CBX3, DAP3, DLD, TSLIG1, CERS5, NDUFC2, HSD17B10, GTF3C3, MRPL21,
CDK8, ACTR8, SAMD8, POMP, LRRC59, ANXA8, ASH2L, TRAPPC13, MIS18BP1, FUNDC2, MRPS10, ADCY3, KRI1, PSMD10, UPF2, PLA2G7, TLE4, COPB2, ADAM11, TUBB, SPINK2, BAD, UBE2H, GCSH, OS9,
XPNPEP1, NUCB1, LAMP2, PWWP2B, FUCA1, LST1, CORO7, NUS1, UBA52, LRP12, TBC1D22A, CENPN, TMEM165, RPS11, CREG1, CD28, DDOST, FGGY, STK36, EMC1, PREX1, PEBP1, GNPTG, KDELR1, SSNA1,
XRCC1, ZMAT5, PSMD13, PLEKHA3, MAN1A2, PRIM1, DBNL, VPS41, CYCS, EBP, MFSD6L, PRKAR2A, MAEA, PRPF19, ERGIC1, ACTR2, PADI3, CD38, NDUFS3, GZF1, ATP5IF1, PTPN18, CD302, NDUFS4, MIB2,
GLTP, GANAB, TM7SF3, MORF4L1, RNF121, TIMM50, OPA1, BANF1, LY9, EFTUD2, NDUFA2, DBF4, ADAM10, CTSD, MRPL40, PRPF31, CLCC1, LGALS3BP, UHMK1, NDUFV3, PSMA4, NUDC, AGPAT5, CDC50A, MPDU1,
RANGAP1, CERK, ATP5F1B, LIN7C, ITGB1BP1, TSPAN14, PSEN2, RPS7, POFUT1, PSMA5, TMEM242, CARD11, NDUFB5, MVB12A, CTBS, CALM1, ZMPSTE24, EXOSC8, MIEN1, ATP5F1A, IRAK4, CDC123, ANKRD28, SUMF1, RCBTB2,
MCM7, CGNL1, RIN1, TMEM184C, PTPMT1, PPP1R14B, MED8, TM9SF3, VPS53, MR1, SLC25A28, DOCK7, CD72, ST6GALNAC3, DLAT, RFC3, ECD, METAP1D, RACGAP1, LIG1, IMMT, NDUFA11, NOSIP, NDUFV2, COPS5,
TRAPPC11, POMT1, CHMP1A, ZDHHC9, RPS18, UGGT1, BCAP29, SLC2A8, MTCH2, IFI30, KRT7, PFN1, NEDD8, NDUFS1, ASB11, CPLX3, ATXN3, RBBP7, SSH3, EXOSC9, ARF3, PSMB1, AURKA, CTSK, STAB1,
ATP8A1, MTFR1L, NT5DC2, HDDC2, BAK1, RNF128, KPNA2, RIMS3, TMED4, VAPB, SPAG5, SNRPD2, RGSL1, SETDB1, TMEM59, EXT2, PLBD2, INCENP, AMDHD2, C1QB, ANKRD50, AUP1, SUMO2, CFL1, ITFG1,
PAPSS2, FAABTP, NAP1L1, PPP3CA, COTL1, GPD1L, COMMD3, GDI2, POLR2L, NTAN1, CHID1, RPS27A, SMC6, NUMA1, SNX29, ASB7, FEN1, FNIP2, GSTZ1, PHYH, CLSPN, IDH3B, TCP1, IQGAP3, MRPL1,
KNTC1, SERHL, DDAH1, DDX41, SLC2A9, AIFM1, PCDHA12, TOMM22, DRG1, NEDD4L, SYT11, SNRNP25, CELF4, RPLP1, SPAG17, DLGAP5, G3BP2, PGLS, CEP89, CC2D1A, UROD, PCDHB19P, EVL, GNG2, NCAPH2,
NDUFA7, RAB6A, NAA10, APOOL, ECT2, RPL3, AFG3L1P, GPN3, RRP7A, SH3KBP1, PHB1, SLA2, LHFPL2, NPTN, MPHOSPH6, GALK1, KIF2C, TUBGCP2, GNGT2, SPRYD3, RARS1, TEP1, HNRNPAB, CHAF1A, AARSD1,
DAGLB, TRAF7, ASAH1, TMEM119, GFM1, NAGK, DMXL1, GALK2, KXD1, DIS3L2, GNPAT, TSN, MTPN, CHMP5, RP9, SLC7A7, DDIT4L, KIF20B, CKAP2, PIH1D1, CCNG1, CLEC12A, APOO, PLOD1, GOT2,
SDHC, ATP5F1C, ALG3, PPT2, GLA, ARPP19, ZWILCH, TMED10, SH3BGRL3, RAB1B, TOMM20, CHCHD2, NPC2, DR1, RPS17, NONO, GTF3C5, BOLA3, PMF1, OST4, ERP44, CPNE2, WWP1, UCHL5, LMBRD2,
PIGK, SCARB2, EIF2S1, MS4A7, TAF9, VSTM4, SLC35A3, PPIH, PSMD3, CLPTM1L, CBR4, STX8, RSRC1, OGDH, BUB1, CKB, NUP205, SLC25A1, CUEDC2, PSMB2, COMMD10, CD48, LAMTOR5, HMGN2, DPAGT1,
RPL12, VPS25, MYLK3, HAUS4, CEP250, SF3B2, MCPH1, NDUFB4, FGFR1OP2, PPP2R1B, EIF2B1, LEPROT, MRPL27, SECISBP2L, COX6B1, RAB5C, DEK, CD276, POLE, MACROD1, B3GAT3, ABCB7, HTR2B, DENND4C, SLC25A51,
MRPL20, LAMTOR4, EXOC7, ZFAND2B, UNC93B1, GYG1, PDIA6, RNASE4, ARHGAP19, PSMC1, BBIP1, NCEH1, TMEM106B, HEXB, SYNGR1, SLC38A10, C1QC, DECR1, MSL3B, ZSCAN2, ARPC3, PCDH9, MAN2A2, ARHGAP24, FBXW5,
KLC4, KIF15, PITPNC1, RASSF3, ABCD3, RASSF2, LSM7, AP1S2, TIMM23, SYAP1, SOAT1, RPS28, SMARCE1, PSME4, CDK5RAP3, TPCN1, LAPTM4A, APRT, DDX19B, GPNMB, BORA, FAM3C, AAGAB, SPCS1, CHM,
MLF2, KPNB1, KCTD15, MELK, PSMC6, PPP2R1A, CANX, GOLT1B, PFDN5, DNAJC19, VPS36, TXNDC12, ABCA1, AIF1, SCAMP5, PTDSS1, KIF11, PAK1, PBRM1, ATP5F1E, TMX4, BMS1, IRF8, IGF2R, RNF13,
SIAE, RPS15, NUDT2, SLC25A5, PHKA2, NDUFA13, CAPN1, HEXA, GLB1, ACOX3, PSAP, RAD23B, HDAC3, SPEG, ITM2B, LMAN2, DCAF7, PSMD4, RAD23A, IFT74, GTF2H5, ASNSD1, EDF1, NT5C, UTP6,
CHPT1, TWF1, MEMO1, RNF150, CUL3, SNRPA1, UQCRB, COMMD8, MAP2K5, TRAP1, LRRC40, ERP29, AIMP1, ZRANB3, PLA2G15, GLRX5, GUK1, GLO1, CCSER1, NDUFAB1, DARS1, ATP5MC1, ACADS, SLC35H1, CLN6,
AGPAT1, NUBPL, PRPF40A, HADH, CCDC32, VTI1B, EEF1B2, ARL6IP4, GUSB, NDUFS2, HMGB1, TMEM97, YIF1A, MRPS15, PMPCB, PIGS, CTSO, TCEANC2, LAMTOR1, NOL6, ARMC1, PDP1, CYFIP1, ZBTB38, VTI1A,
COPS4, NUAK2, HSBP1, USP8, PRMT5, KGD4, RPS25, PDIA3, COX4I1, FZD3, LSM4, DEF8, SDF2L1, NDUFA5, RRM1, RPL38, SUDS3, SCOC, RPS16, NCAPH, PRKRA, AK2, ATIC, LTN1, MCFD2,
TMEM106A, MDH2, DSTN, BCLAF1, PTH1R, SHARPIN, FIS1, ZDHHC14, SUCLG1, SRP19, RPL29, CKS1B, CCT5, KIFC1, HEBP1, GLOD4, COPB1, VDAC3, STIL, UQCR11, TRAPPC4, ALDH9A1, NLN, COMMD7, CBX5,
IDH2, CAPZB, OTUD6B, COX5B, GSK3B, MSTO1, UBE2M, CHCHD1, SLC25A11, TECR, NDUFS5, RPGRIP1L, HDAC6, MYL6, TOP2A, MPEG1, PSMB7, PSMA2, SLC39A11, BCCIP, ATP5PD, RPL23A, BMP2K, TACC3, CENPE,
EIF5A, FANCL, FNDC8, RBX1, DNMT1, UFSP2, FAM53B, REXO4, TMEM50A, HNRNPL, ENTPD4, IPO11, ANPEP, IDH3A, COXFA4, XDH, CHRAC1, SMN1, FKBP2, DDB1, GRPEL1, HAUS6, ITGA9, ETFA, WLS,
ATAD2, CELA1, CTSB, SDHA, RPL21, CD63, APOE, UBXN8, CREG2, BPNT1, NDUFB6, RALA, ARHGEF9, SNRPC, COPS3, CDKAL1, RPS2, RPL14, SRP72, CTSL, RPS24, ANG, CRYL1, SEL1L3, GPC1,
KIF4A, SPP1, MDFIC, ATF6B, SIL1, LYPLA1, DERL2, HSD17B12, C12orf57, CFP, MMD, CRTAP, H3-3A, GPAA1, COMMD4, PNO1, MVK, DCTN3, LYPLA2, TMEM256, ELP2, IDUA, PSMA1, RPL28, CLTA,
ANXA1, SASH1, YWHAE, EEF2, CDC42, RTCA, SET, TM9SF1, RPAP3, JKAMP, ZSCAN10, EEF1D, KIF13B, CDK5, OSGEP, CUL4B, UBL5, DHRS1, SNRPE, ZDHHC21, ZDHHC6, PPT1, PON3, PON2, IPO8,
BRCA1, RWDD1, APEH, ITPA, STT3B, ETFDH, PRSS46P, FAM120A, PSMD14, BCAP31, ALG5, ARPC4, CSDE1, SAR1B, CD109, MRPL18, SLC25A10, RPL31, PSMA7, HINT1, ATXN10, PPP1CA, POLR3K, TRMT1, PRDX2,
CNOT1, KIF20A, XYLT2, TMED3, SOD1, PSMA6, MTF2, SLC6A8, SLC50A1, RAB14, EXOSC2, HSD3B7, ANLN, GALC, ABCG1, CUL9, APIP, MRPS16, ARHGAP18, ATP5MF, POLE2, CHCHD3, SLC48A1, PFDN1, ANAPC1,
RPS20, BTF3, PDS5A, MRPL23, CCDC136, COX16, TMED2, LPGAT1, TBC1D9B, ATP6V0D2, MRPS11, RNPEP, SDHAF2, BOLA2, PPFIA4, CYB5R4, MCTP1, CDCA8, MATN3, INO80C, MRPL19, GDE1, ATP5F1D, GUF1, DDX46,
TTC14, RPL37A, ACO2, FAT3, ME2, TRAPPC6A, TRAPPC2L, LGMN, TBCB, PTGR1, FKBP3, FANCD2, SPTSSA, SRP14, NDUFA3, ANP32E, MMS19, TMA7, MRPS33, ZMAT2, ROMO1, DDHD2, PEX2, DCUN1D5, DDT,
NMT1, TXNDC5, RNASEH2A, RPS8, HTATIP2, MRPL4, SDHB, ERCC6L, YIPF4, ACTB, PPP3R1, TOR2A, NUDT21, YIPF1, PSMC4, MPI, RPP30, NDUFA10, NENF, YWHAB, CDC27, NR1D2, MRPL34, SUMF2, UQCRQ,
SFMBT1, RMND5A, MRPS24, ERCC3, MED30, FLNB, AP1S1, PLA2G4C, MANBA, FKBP8, MLEC, EIF3L, GTSE1, SUCLA2, BUB3, ETHE1, PDE6A, LSM3, ARL2, EEF1G, PTGR2, PLXNB2, ERMP1, RFC1, RABGGTB,
RPS12, SPC24, MEA1, NDUFB9, FERMT3, GAK, RPS19, SLC31A1, EMC2, SMC4, PARL, TLR8, UBE2W, ZC3H12D, STRAP, TMEM164, SLC25A19, TRAPPC1, MRPS14, SKIC8, SLC66A3, TAF2, CCDC43, MROH1, TIPE2,
IER3IP1, SLC17A5, HSD17B4, TMX3, GPS1, COPS6, ACP1, UBE2R2, ADI1, ST6GAL1, EIF3B, TRMT6, PSMB6, CERS2, SLC9A7, TPP1, COX5A, ABCB8, P2RX4, EIF4B, NSUN2, SMARCD2, B4GALT6, PRKCB, RPL41,
DHRS4, ST8SIA4, ERI3, KRTCAP3, NUDT5, MRPL48, PASK, EIF4G2, VKORC1, PSMD1, DBI, RAD50, MAN2B1, TXN2, GDPD5, GATAD1, METAP2, SSU72, PDK2, DPY19L1, TREM2, SMPDL3A, NANS, RPL23, OXCT1,
ATP6AP1, PHYHD1, RAD51AP1, AP2M1, COA5, HELLS, TMEM9B, ERGIC3, ANKRD13C, CCT6A, MRPL11, LAIR1, STYX, GALNT2, ARL8B, NUBP2, CAPG, CCNB2, NACC1, NCAPD2, OLA1, MAPKAP1, TOPORS, SSRP1, UBE2V2,
ACOT13, COG6, HINT2, CMPK1, BRK1, PRDX3, TK1, ADK, MKRN2, PSMB3, VLDLR, BSCL2, KIF16B, NUP155, SNX22, PLXNC1, KCNN4, HNRNPR, TMX1, ANXA4, SDCCAG8, UQCRH, MRPL2, SNAPIN, HSPA4,
TCTN1, ENTPD6, UFM1, SWI5, MRPL28, SLC39A8, TEX2, IDH1, AP3B1, GPX1, SNRPD3, UQCRC2, PA2G4, AP3S2, AP3S1, PRPS2, RNF180, CD99L2, FADS1, TOPBP1, USP1, ATAD1, GSTO1, NME1, GNAI3,
PAF1, ATP13A2, BCAR3, RNF7, NKAP, PPP1CC, NDUFA12, PTMA, FBXO32, DDX1, RNF26, MYO5A, LACTB, REXO2, C1QA, CREB3L3, SYCE2, PDIA4, LIAS, PARK7, TTC7A, TMEM183A, ST18, DOCK2, CELF2,
NPEPL1, RPL13, CALR, NDUFV1, PF4, UBE3B, SMAP1, UBIAD1, VIPR2, IREB2, RPL32, PDGFC, MRPS23, RTN4, GNB1, PRIM2, TUFM, SNX1, HS2ST1, MDH1, RTN3, PPIP5K2, GGH, NDC80, GLG1,
RPL6, NDUFA1, NUP93, HYI, RDH13, ELOF1, MSANTD4, HMMR, CD300LB, UQCRC1, BLVRA, LIMS1, SLC8A1, GALNT6, PAICS, CERCAM, CLNS1A, SH3GLB1, TMCO1, IFT52, NTPCR, HYPK, PDAP1, GMPS, MERTK,
ACO1, RCE1, RPS10, NSA2, NDUFB11, GNA12, RNF187, EIF3I, SPCS2, DHDH, SLC25A3, PGAM1, AK3, MBD3, ACTL6A, MMS22L, CSTF3, NDUFB10, MPC1, KIF3A, PTDSS2, THOC5, ATP5PF, ISOC1, HIPK1,
DPP3, NUP133, HTATSF1, VAV3, SLC35B1, RPL18, TCIRG1, DYNC1I2, RPS26, ERN1, PDK1, C1D, XPR1, COX7A2L, FAM3A, TFDP1, PHF19, CEP192, UHRF2, UFC1, TMX2, UBE2I, IMMP1L, TCEA1, ATP6V0A2,
CIB1, NICN1, HAUS1, MRPL15, VDAC1, FASTKD1, WDR18, SAMM50, ECHS1, CAPZA1, MCM5, MGMT, OCIAD1, DNMT3A, PSMB5, ALG10B, TPCN2, PARVG, COX6C, ANAPC15, ORC2, ARB2A, ATG4A, CTSS, B4GALNT1,
CAMK1, NOMO1, TMEM147, RNF126, PARP1, VMA21, COMMD1, ESYT1, BRIP1, ATP5MC3, MRPL51, INPP4B, GRN, DCTPP1, MVB12B, ORMDL2, MCM3, VCP, RPL13A, PDHX, PPP1R7, RBBP6, NAGLU, USP5, SRI,
CHD8, IARS2, YBX1, CCZ1, GPHN, GINS2, DTL, FARSB, SH3BGRL, PCYOX1, RBM20, MTSS1, NPM1, TTF2, CORO1B, DYM, MFF, ACADM, CYB561D2, LSM5, MRPL13, HAGH, AP3M1, TMEM14C, PHB2,
RBM27, YWHAH, MRPS18C, NUSAP1, SNF8, ARPC2, UBL7, TNPO1, ARPC1B, TM2D3, RNASEK, VDAC2, EIF3M, DSCC1, MRPS21, GNS, CSNK2B, RAB18, LDLRAD3, ZC3H14, CDC20, SNX5, HACL2, MRPS28, TMEM167B,
STOML2, SDHD, RIPK1, HMBS, TM6SF1, BTBD1, PET100, NAV2, RNASEH2B, DYNLRB1, TBCD, CPNE1, EFR3A, COPZ1, ASL, PEX19, TRAM1, HGF, CAPRIN1, UGP2, ABCC3, UBE2V1, ITGB5, ASF1B, RAN,
MAZ, WDR1, MCEE, CAT, SLC16A7, CTBP1, STUB1, NME4, WTAP, MGAT5, MCM2, CCDC12, TTYH2, SLC25A24, DOCK4, IAH1, ARMC10, CENPF, COPA, NUDCD2, DERA, ARPC5, CLPTM1, OLFML3, ITGA6,
ETFB, PSMD12, MAP2K2, TXNDC15, COX7B, VPS45, TMEM134, DAZAP1, SF3B5, DPY30, RPL15, KIF22, KCTD5, GRB2, MMGT1, ATP13A1, ANO6, COX10, WDR7, MAD2L1, ENPP1, TMED9, EI24, CD84, LGALS1,
CTSZ, TMEM175, CPSF1, CLPX, IMPA1, RPS23, LDLRAP1, CUL4A, PIGT, CDK20, ATP6V1G1, PPM1G, TTC13, PAOX, COPS2, MRPL30, RPN2, EXOC2, RPL5, RIPPLY3, CCNA2, NDUFB8, RGS1, RNF5, RPL10A,
NDUFB7, RRM2, AGPS, CALCOCO2, CWC15, POP4, LAMP1, VAC14, ACACA, EBPL, DUT, ECI2, SNAPC5, UQCR10, UBR3, PTPRA, SNX6, LHPP, DCUN1D1, ABHD12, RPL36A, GMPR2, CDCA2, ENOX2, RPSA,
NIPSNAP3B, RPL7A, MOCS2, MRPL12, AGA, LIG4, CETN2, VIPAS39, CLIC1, OSTF1, GAPT, ZDHHC3, ENTPD7, RPL27A, NQO2, GART, CDK4, AHCY, PSME1, SETD3, REEP5, PPDPF, MCM6, SSX2IP, ATP5MG,
TMEM231, NDUFA8, RPL22, SLC6A6, GPX4, MTX2, SLC25A39, VPS8, FABP5, CTSC, NHP2, TSPAN31, GTF2A1, SUSD3, DHRS3, DDI2, TM9SF2, NDRG3, DECR2, NACC2, TKT, METRN, SSBP1, COX7A2, EID1,
TARBP2, UBE2C, CPNE3, C1GALT1C1

Set: Day 7 post-MI 3 Mouton Et Al. 2018
